# PMC11258892-NIHMS2003533-supplement-MMC6.pdf-34-ZNF211_ZNF211

Organism: Homo sapiens
Source: Harmonizome dataset Rummagene Transcription Factor Associations 2026
Set type: transcription factor
Association: gene-transcription factor associations from automated text-mining of biomedical literature
Measurement: association by text-mining

Genes (48):
ACOT13 AIFM1 APC ARG2 ATG4D B3GNT3 BUD23 CAMSAP1 CHD6 FGG FLNC GBE1 GJA1 GLIS2 GOLGB1 GRM6 GTF2E2 IKBKG INSRR LAMB3 MAP3K15 MMP25 MOCS2 MROH2B MYO7B
NDUFA12 NEXN NTRK3 PCNT PTPN11 RCCD1 RDX RLBP1 SCN5A SFI1 SHROOM4 SLC26A5 SLC49A3 SLC7A3 SMPD1 SNAPC2 SVOPL TBXAS1 TPTE TRUB2 TUBA3E UBA5 UPB1

Study: PMC11258892
